Organism: Caenorhabditis elegans
Source: Gene Ontology annotations
Aspect: molecular function
Evidence codes: IEA electronic annotation

Genes annotated directly (1):
- fat-4 (Delta(5) fatty acid desaturase fat-4): enables, IEA

GO term: acyl-CoA (8-3)-desaturase activity
Catalysis of the reaction: (8Z,11Z,14Z)-eicosatrienoyl-CoA + 2 Fe(II)-[cytochrome b5] + 2 H+ + O2 = (5Z,8Z,11Z,14Z)-eicosatetraenoyl-CoA + 2 Fe(III)-[cytochrome b5] + 2 H2O. Can also use a substrate with 3 double bonds (a (8Z,11Z,14Z,17Z)-eicosatetraenoyl-CoA) and add a fourth double bond (a (5Z,8Z,11Z,14Z,17Z)-eicosapentaenoyl-CoA).
Identifier: GO:0062076
Synonyms: acyl-CoA D5-desaturase activity; acyl-CoA delta(5)-desaturase activity; acyl-CoA delta5-desaturase activity
Parent terms: is a acyl-CoA desaturase activity
